# Dlx2 (distal-less homeobox 2)

Organism: Mus musculus
Source: TFLink, small- and large-scale evidence

Targets (6):
- Amelx (amelogenin, X-linked)
- Arx (aristaless related homeobox)
- Dlx6 (distal-less homeobox 6)
- Foxj1 (forkhead box J1)
- Nrp2 (neuropilin 2)
- Pagr1a (PAXIP1 associated glutamate rich protein 1A)
